GO term: aryl-alcohol dehydrogenase (NADP+) activity
Species: Arabidopsis thaliana
Database: Gene Ontology annotations
Description: Catalysis of the reaction: an aromatic alcohol + NADP+ = an aromatic aldehyde + NADPH.
Identifier: GO:0047681
Parent terms: is a oxidoreductase activity, acting on the CH-OH group of donors, NAD or NADP as acceptor
Aspect: molecular function
Evidence codes: IDA direct assay

Genes annotated directly (1):
- ELI3-2 (cinnamyl alcohol dehydrogenase 8): enables, IDA PMID:11038530
